Organism: Mus musculus
Source: singleCellBase
Tissue: Kidney

Markers, PMID 33197428 (1):
- Slc12a3 (solute carrier family 12, member 3)

Cell type: Loh distal tubules, Kidney
Papers: Molecular detection of maturation stages in the developing kidney
